Disease: Hypothermia
Species: Homo sapiens
Database: Comparative Toxicogenomics Database
Identifier: MESH:D007035

Marker or mechanism genes (12):
- HCRT (hypocretin neuropeptide precursor): PMID 26799708
- SOD1 (superoxide dismutase 1): PMID 11731100
- CNR1 (cannabinoid receptor 1): PMID 27149200, 27535976, 31877572, 9888857
- TNF (tumor necrosis factor): PMID 16369138, 34942311
- GNRH1 (gonadotropin releasing hormone 1): PMID 6350720
- OVAAL (ovarian adenocarcinoma amplified long non-coding RNA): PMID 27682001
- CHRNB2 (cholinergic receptor nicotinic beta 2 subunit): PMID 14982698
- IL12B (interleukin 12B): PMID 16369138
- TRH (thyrotropin releasing hormone): PMID 6350720
- LHB (luteinizing hormone subunit beta): PMID 6350720
- TSHB (thyroid stimulating hormone subunit beta): PMID 6350720
- IL12A (interleukin 12A): PMID 16369138

Therapeutic target genes (6):
- CNR1 (cannabinoid receptor 1): PMID 27149200, 27535976, 31877572, 9888857
- GCG (glucagon): PMID 10464538
- NCF1 (neutrophil cytosolic factor 1): PMID 30366073
- NOS2 (nitric oxide synthase 2): PMID 24675228
- PRKCD (protein kinase C delta): PMID 30366073
- ZFP91 (ZFP91 zinc finger protein, atypical E3 ubiquitin ligase): PMID 34942311
